Organism: Homo sapiens
Source: Enrichr library Jensen TISSUES
Set type: genes or proteins expressed in a tissue or cell type
Resource: http://tissues.jensenlab.org/

Genes (19):
ANO1, CIAO2A, ELK1, ETV1, KCTD10, KIT, LIN52, PDGFRA, PDGFRB, PTPN18, RBPMS2, TMEM204, ZNF436, ZNF44, ZNF501, ZNF569, ZNF629, ZNF763, ZNF91

Set: Gastrointestinal_stromal_tumor_cell
